Disease: Dicarboxylic aminoaciduria
Species: Homo sapiens
Database: Orphanet rare diseases and associated genes
Description: A rare autosomal recessive inborn error of metabolism characterized by increased urinary excretion of dicarboxylic amino acids, glutamate and aspartate, that can be associated with kidney stones and neuropsychiatric manifestations.
Identifier: ORPHA:2195
Parent terms: is a Disorder of amino acid absorption and transport; is a Neurometabolic disease

Associated genes (1):
- SLC1A1 (solute carrier family 1 member 1): disease-causing germline mutation(s) (loss of function), PMID:21123949
